microRNA set: GGGGGAU
Species: Homo sapiens
Database: miEAA, miRBase Seed family mature

microRNAs (2):
- hsa-miR-4525
- hsa-miR-5010-5p
